# left lung rudiment

Organism: Mus musculus
Source: Alliance of Genome Resources curated wild-type expression
Aspect: anatomical structure

Genes expressed here (4):
- Fgf10 (fibroblast growth factor 10): (TS19, RNA in situ) PMID:10862743; (TS15, RNA in situ) PMID:9428423; 1 more
- Bcor (BCL6 interacting corepressor): (TS19, RNA in situ) PMID:17344103
- Pitx2 (paired-like homeodomain transcription factor 2): (TS15, RNA in situ) PMID:10572050; (TS17, RNA in situ) PMID:11493526
- Aldh1a2 (aldehyde dehydrogenase family 1, subfamily A2): (TS18, RNA in situ) PMID:10862743; (TS19, RNA in situ) PMID:10862743

Further genes annotated to more specific terms (15):
Spry2, Trim37, Foxf1, Nr2f2, Ptch1, Pecam1, Cyp26a1, Col18a1, Irx2, Shh, Adamts15, Hoxb8, Sgk1, Cldn6, Foxa2

Identifier: EMAPA:16729
Parent terms: is a lung rudiment
Child terms with annotated genes: left lung rudiment mesenchyme (7); left lung rudiment epithelium (9); left lung rudiment vascular element (2); left lung rudiment lobar bronchus (6)
